Organism: Rattus norvegicus
Source: Gene Ontology annotations
Aspect: biological process
Evidence codes: IBA biological aspect of ancestor; IDA direct assay; IEA electronic annotation; IMP mutant phenotype; ISO sequence orthology; ISS sequence or structural similarity; TAS traceable author statement

Genes annotated directly (16):
- Prkca (protein kinase C, alpha): involved in, IMP PMID:17408632
- Rab27b (RAB27B, member RAS oncogene family): involved in, IBA; IEA; ISO
- Ncs1 (neuronal calcium sensor 1): involved in, IMP PMID:12034721; IDA PMID:9712909
- Exph5 (exophilin 5): involved in, ISS; IBA; IEA; ISO
- Rab27a (RAB27A, member RAS oncogene family): involved in, IBA; ISO
- Mc5r (melanocortin 5 receptor): involved in, ISS; IEA; ISO
- Cartpt (CART prepropeptide): involved in, IMP PMID:28237718
- Stx1a (syntaxin 1A): involved in, IDA PMID:11331586
- Vsnl1 (visinin-like 1): acts upstream of or within, ISO
- Cadps2 (calcium dependent secretion activator 2): acts upstream of or within, ISO
- Unc13b (unc-13 homolog B): involved in, IMP PMID:24356451
- Pla2g6 (phospholipase A2 group VI): involved in, IMP PMID:12023524
- Glrx (glutaredoxin): involved in, IMP PMID:19299446
- Stxbp5 (syntaxin binding protein 5): involved in, TAS PMID:16787939; ISO
- Cadps (calcium dependent secretion activator): involved in, IMP PMID:24356451; IBA
- Stxbp1 (syntaxin binding protein 1): involved in, IMP PMID:20801887

Genes annotated directly: involved in, IEA; ISO (4):
Rufy4, Fgb, Snca, Rab2b

Genes annotated directly: involved in, ISO (9):
Clasp2, Unc13d, Rab5al1, Clasp1, Sytl4, Rab5a, Rab9a, Fga, Fgg

Further genes annotated to more specific terms (79):
- Adora2b (adenosine A2B receptor)
- Adora3 (adenosine A3 receptor)
- Ap1g1 (adaptor related protein complex 1 subunit gamma 1)
- Arf1 (ARF GTPase 1)
- Atp13a2 (ATPase cation transporting 13A2)
- Cacna1b (calcium voltage-gated channel subunit alpha1 B)
- Cacna1g (calcium voltage-gated channel subunit alpha1 G)
- Cacna1h (calcium voltage-gated channel subunit alpha1 H)
- Cacna1i (calcium voltage-gated channel subunit alpha1 I)
- Cd160 (CD160 molecule)
- Cd177 (CD177 molecule)
- Cdk5 (cyclin-dependent kinase 5)
- Cdk5r2 (cyclin-dependent kinase 5 regulatory subunit 2)
- Chmp2a (charged multivesicular body protein 2A)
- Crhr1 (corticotropin releasing hormone receptor 1)
- Dnm1l (dynamin 1-like)
- Doc2a (double C2 domain alpha)
- Doc2b (double C2 domain beta)
- ENSRNOG00000070986
- F2rl1 (F2R like trypsin receptor 1)
- Fcer1a (Fc epsilon receptor Ia)
- Fcer1g (Fc epsilon receptor Ig)
- Fgr (FGR proto-oncogene, Src family tyrosine kinase)
- Gab2 (GRB2-associated binding protein 2)
- Gata1 (GATA binding protein 1)
- Gata2 (GATA binding protein 2)
- Hgs (hepatocyte growth factor-regulated tyrosine kinase substrate)
- Hyal3 (hyaluronidase 3)
- Il13 (interleukin 13)
- Il4 (interleukin 4)
- Il4r (interleukin 4 receptor)
- Itgam (integrin subunit alpha M)
- Itgb2 (integrin subunit beta 2)
- Kcnb1 (potassium voltage-gated channel subfamily B member 1)
- Klrc2 (killer cell lectin like receptor C2)
- Lamp1 (lysosome associated membrane protein 1)
- Lypd10l1 (Ly6/PLAUR domain containing 10 like 1)
- Ms4a2 (membrane spanning 4-domains A2)
- Myo5b (myosin Vb)
- Nlgn1 (neuroligin 1)
- Pdcd6ip (programmed cell death 6 interacting protein)
- Pla2g3 (phospholipase A2, group III)
- Pld2 (phospholipase D2)
- Ppp3ca (protein phosphatase 3 catalytic subunit alpha)
- Ptafr (platelet-activating factor receptor)
- Rab15 (RAB15, member RAS oncogene family)
- Rab3a (RAB3A, member RAS oncogene family)
- Rab3d (RAB3D, member RAS oncogene family)
- Rab7a (RAB7A, member RAS oncogene family)
- Rph3a (rabphilin 3A)
- Rph3al (rabphilin 3A-like (without C2 domains))
- RT1-CE5 (RT1 class I, locus CE5)
- Scamp5 (secretory carrier membrane protein 5)
- Sdc1 (syndecan 1)
- Sdc4 (syndecan 4)
- Sdcbp (syndecan binding protein)
- Slc4a8 (solute carrier family 4 member 8)
- Smpd3 (sphingomyelin phosphodiesterase 3)
- Snf8 (SNF8 subunit of ESCRT-II)
- Snx4 (sorting nexin 4)
- Sphk2 (sphingosine kinase 2)
- Stam (signal transducing adaptor molecule)
- Stx4 (syntaxin 4)
- Stxbp2 (syntaxin binding protein 2)
- Stxbp3 (syntaxin binding protein 3)
- Syk (spleen associated tyrosine kinase)
- Syt1 (synaptotagmin 1)
- Syt10 (synaptotagmin 10)
- Syt4 (synaptotagmin 4)
- Syt7 (synaptotagmin 7)
- Syt9 (synaptotagmin 9)
- Tac1 (tachykinin, precursor 1)
- Tsg101 (tumor susceptibility 101)
- Ube2m (ubiquitin-conjugating enzyme E2M)
- Vamp7 (vesicle-associated membrane protein 7)
- Vamp8 (vesicle-associated membrane protein 8)
- Vps4a (vacuolar protein sorting 4 homolog A)
- Vps4b (vacuolar protein sorting 4 homolog B)
- Zp3 (zona pellucida glycoprotein 3)

GO term: positive regulation of exocytosis
Any process that activates or increases the frequency, rate or extent of exocytosis.
Identifier: GO:0045921
Synonyms: up regulation of exocytosis; up-regulation of exocytosis; upregulation of exocytosis
Parent terms: is a regulation of exocytosis; is a positive regulation of secretion by cell
Regulates: positively regulates exocytosis
Child terms with annotated genes: positive regulation of regulated secretory pathway (67); positive regulation of constitutive secretory pathway (1); positive regulation of exosomal secretion (16)
